Organism: Homo sapiens
Source: Orphanet rare diseases and associated genes

Associated genes (3):
- ATAD3A (ATPase family AAA domain containing 3A): role in the phenotype, PMID:32004445
- ATAD3B (ATPase family AAA domain containing 3B): role in the phenotype, PMID:32004445
- ATAD3C (ATPase family AAA domain containing 3C): role in the phenotype, PMID:32004445

Disease: 1p36.33 duplication syndrome
Identifier: ORPHA:656279
Parent terms: is a Mitochondrial disease with hypertrophic cardiomyopathy; is a Partial duplication of the short arm of chromosome 1 syndrome; is a Unspecified mitochondrial disorder; is a Neurometabolic disease
